microRNA set: Nanos1
Species: Mus musculus
Database: miEAA, miRTarBase mature

microRNAs (2):
- mmu-miR-129-5p
- mmu-miR-3572-3p
